# protoporphyrin IX

Organism: Homo sapiens
Source: Harmonizome dataset CTD Gene-Chemical Interactions
Set type: chemical
Association: gene-chemical associations by manual literature curation
Measurement: association by literature curation

Genes (18):
HMOX1 CASP8 EPAS1 CYCS HSP90AA1 PTGS2 ATP7B TSPO CDKN1A NR3C1 NOS3 HIF1A MMP2 NOS2 CASP3 VCAM1 EGFR PLAT

Link: http://ctdbase.org/detail.go?type=chem&acc=C028025
